# ZNF699 (zinc finger protein 699)

Organism: Homo sapiens
Source: ChEA3 tissue library, breast
Content: genes co-expressed with the factor in samples of this tissue

Co-expressed genes (300):
TAF1A, E2F7, MED17, FRMD6, STAMBPL1, SACS, NGF, SLFN12, ARHGEF28, BIRC2, CDC42EP3, UBASH3B, PCNX4, EXT1, MSANTD4, CGAS, CEP97, IKBIP, OSBPL3, EIF5A2, IMPA1, NCEH1, AXL, SOAT1, SEH1L,
ABL2, PNMA2, CTNNAL1, CORO1C, SLC36A4, DDX10, PAQR3, PMAIP1, MUSK, BDNF, SRPK1, SMIM13, KLHL15, DIAPH3, CEP170, RAB23, ANKRD1, LAYN, ARHGAP42, ZMYM1, BACH1, EPG5, CEP57, TRAM2, ANKRD13C,
STX2, NCAPG, CTD-2666L21.1, IGFBPL1, AC009237.17, AC009238.7, TRIM6, ADORA2B, CYP2U1, SMURF2, CRY1, CSGALNACT2, TEAD1, NUDCD1, PCGF6, F2RL1, TAF1B, BTBD10, ERCC6L, ZNF697, NPC1, SGTB, SNAPC1, ARHGEF18, NEK7,
YOD1, CDCA7L, ZW10, PGBD1, LONRF3, C4orf46, TARS1, RPL7L1, ZCCHC4, AC009238.8, SPANXB1, DYNC1LI1, ZNF804A, ALKBH8, HOXD1, STK17A, ZC3H12C, NOC3L, CDC27, RLIG1, PALM2AKAP2, ZFP28, HASPIN, PRIM2, ANLN,
HERC4, APAF1, MSN, KCNQ5, DOCK4, RBM7, MCFD2, PIK3C3, CFL2, CHM, ARHGAP29, FLNC, PLAC8, KLF12, ETS1, ABCE1, STIL, RP11-396M11.1, CIP2A, PDE1C, ACSL4, MALT1, TAF5, AJUBA, PSMD2,
ADGRE5, ARSJ, OXSR1, WASHC4, SEC23A, SAMD8, TMEM156, DCBLD2, LINC02693, KCTD20, CEP55, HYCC1, GCNT2, CCDC82, GNG12, NKIRAS1, ANTXR2, LRP12, VIM, KATNAL1, ADAMTS16, KLHL5, AGTPBP1, NECTIN3, CRIM1,
TLR4, LRRC40, CHORDC1, AASS, TNFRSF10D, GLMN, NPAT, LPAR1, RNF8, KIF18A, DLGAP5, TBC1D23, CENPI, PTPN11, NR3C1, SLC5A3, DYRK3, RP11-213G2.1, RP1-186E20.1, CLIC4, RECQL, EVI2A, UTP6, ANXA10, ETV5,
ITGB1, BBS7, SRFBP1, EXTL2, CCDC190, CEP170P1, SGMS2, CEBPZ, WDR36, AC084219.2, ERBIN, ZNF569, MIMS1, NDC80, CENPQ, SMCHD1, ZZZ3, ZDHHC2, KIF2C, MICAL2, AASDHPPT, SLC35F2, EVI5, PDE10A, MAPK14,
ZSCAN12, WDR35, COL13A1, GBE1, NUP153, RGMB, AKR1B1P1, ERI1, ZNF559, CKAP2L, RP2, ZNF470, GPN3, TUBB2BP1, RBL1, BYSL, ACTR8, NOCT, ESCO2, SEC22C, DNTTIP2, MAPK8, ZDBF2, SMARCAD1, ARL6,
PNO1, MRPS10, OTUD4, EPHA2, SLC25A32, CLIC1, CCDC50, NEIL3, MED20, POLR1E, PRKD3, PALS1, PVR, FXR2, ANKRD13A, RP11-529A4.4, UBA6, MPHOSPH9, TMEM263, BUB1, HRNR, MTBP, HAS2, ACOT9, SLC35A5,
ZNF614, FANCE, ENTR1P1, CPOX, CALU, BCAR3, WDR47, CHEK1, MGAT2, BCAT1, CHML, TMED5, MORC3, GUF1, DHX35, BAG2, SYDE1, BLTP3B, DDX47, ZNF644, PHF6, ZFR, SGO2, DEPDC1, HAUS2,
PPP1R18, HMSD, DNMBP, ADAMTS12, SRGAP2D, DCUN1D5, HSD17B11, ADAMTS6, FAT1, HYLS1, RP11-366M4.11, COPB1, EPHA5, FGF5, AC009237.16, CAPRIN2, COMMD8, FER, CLP1, CLDND1, RAD18, TIPARP, ANXA5, TICAM2, IL31RA
